GO term: lactase activity
Species: Gallus gallus
Database: Gene Ontology annotations
Description: Catalysis of the reaction: lactose + H2O = D-glucose + D-galactose.
Identifier: GO:0000016
Synonyms: lactose galactohydrolase activity
Parent terms: is a hydrolase activity, hydrolyzing O-glycosyl compounds
Aspect: molecular function
Evidence codes: IBA biological aspect of ancestor; IEA electronic annotation

Genes annotated directly (1):
- LCT (lactase): enables, IBA; IEA
